microRNA set: negative regulation of membrane potential (GO:0045837)
Species: Homo sapiens
Database: miEAA, GO Annotations indirect mature

microRNAs (7):
hsa-miR-103a-3p, hsa-miR-145-5p, hsa-miR-210-3p, hsa-miR-221-3p, hsa-miR-27a-3p, hsa-miR-27b-3p, hsa-miR-34a-5p
